Carpal bone aplasia
Homo sapiens, Human Phenotype Ontology gene annotations

Congenital absence of a carpal bone.

Identifier: HP:0004231
Synonyms: Absent carpal bone; Absent carpal bones; Absent carpal ossification center; Absent carpal ossification centre; Aplastic carpal bone
Parent terms: is a Aplasia/Hypoplasia involving the carpal bones
Child terms with annotated genes: Absent scaphoid (1)

Genes with this phenotype in their diseases (3):
- LMBR1 (limb development membrane protein 1): acheiropody (OMIM:200500, very frequent)
- RECQL4 (RecQ like helicase 4): Baller-Gerold syndrome (OMIM:218600)
- WNT7A (Wnt family member 7A): phocomelia, Schinzel type (OMIM:276820)

Further genes annotated to more specific terms (1):
XRCC2
